Organism: Mus musculus
Source: Mouse Genome Informatics, Mammalian Phenotype annotations of single-gene genotypes

Genes whose perturbation gives this phenotype (16):
- Tgfb2 (transforming growth factor, beta 2): Tgfb2<tm1Doe>/Tgfb2<tm1Doe> PMID:11390347
- b2b2110.1Clo: b2b2110.1Clo/b2b2110.1Clo
- b2b2289Clo: b2b2289Clo/b2b2289Clo
- b2b464Clo: b2b464Clo/b2b464Clo
- b2b1709Clo: b2b1709Clo/b2b1709Clo
- b2b3183Clo: b2b3183Clo/b2b3183Clo
- b2b2110Clo: b2b2110Clo/b2b2110Clo
- Cxcr4 (C-X-C motif chemokine receptor 4): Cxcr4<b2b220Clo>/Cxcr4<b2b220Clo>
- b2b1801Clo: b2b1801Clo/b2b1801Clo
- b2b1801.2Clo: b2b1801.2Clo/b2b1801.2Clo
- Matr3 (matrin 3): Matr3<Gt(RRR075)Byg>/Matr3<+> PMID:25574029
- Slit2 (slit guidance ligand 2): Slit2<b2b1200.1Clo>/Slit2<b2b1200.1Clo>
- b2b134Clo: b2b134Clo/b2b134Clo
- b2b1963Clo: b2b1963Clo/b2b1963Clo PMID:28530678
- b2b1200Clo: b2b1200Clo/b2b1200Clo
- b2b1298Clo: b2b1298Clo/b2b1298Clo

Phenotype: aortic arch hypoplasia
decrease in the number of normal cells in normal arrangement in the aortic arch, typically resulting in decreased size
Identifier: MP:0010485
Synonyms: hypoplastic aortic arch
Parent terms: is a abnormal aortic arch morphology
